Norum disease
Mus musculus, Rat Genome Database disease ontology annotations

An autosomal recessive disorder of lipoprotein metabolism caused by mutation of LECITHIN CHOLESTEROL ACYLTRANSFERASE gene. It is characterized by low HDL-cholesterol levels, and the triad of CORNEAL OPACITIES; HEMOLYTIC ANEMIA; and PROTEINURIA with renal failure.

Identifier: DOID:1391
Synonyms: alpha LCAT deficiency; alpha Lecithin Cholesterol Acyltransferase Deficiency; dyslipoproteinemic corneal dystrophy; FED; Fish Eye Disease; LCATA Deficiencies
Parent terms: is a hypolipoproteinemia; is a Hypoalphalipoproteinemias
Evidence codes: IAGP association of genotype and phenotype; ISO sequence orthology

Genes annotated directly (3):
- Apoa1 (apolipoprotein A-I): ISO from ClinVar PMID:28492532
- Dthd1 (death domain containing 1): ISO from ClinVar PMID:25741868
- Lcat (lecithin cholesterol acyltransferase): IAGP from MouseDO; ISO from CTD; ISO from OMIM; 2 more
